Organism: Canis lupus familiaris
Source: Gene Ontology annotations
Aspect: cellular component
Evidence codes: IBA biological aspect of ancestor; IEA electronic annotation

Genes annotated directly (4):
- ERN2 (endoplasmic reticulum to nucleus signaling 2): part of, IBA; IEA
- ERN1 (endoplasmic reticulum to nucleus signaling 1): part of, IBA; IEA
- MAP3K5 (mitogen-activated protein kinase kinase kinase 5): part of, IEA
- TRAF2 (TNF receptor associated factor 2): part of, IBA; IEA

GO term: IRE1-TRAF2-ASK1 complex
A protein complex of the endoplasmic reticulum membrane that consists of IRE1 (Inositol-requiring enzyme-1), TRAF2 (TNF receptor-associated factor 2) and ASK1 (Apoptosis signal-regulating kinase 1, a MAP3K).
Identifier: GO:1990604
Parent terms: is a membrane protein complex; is a endoplasmic reticulum protein-containing complex; part of endoplasmic reticulum membrane
